decreased hippocampal fornix size
Mus musculus, Mouse Genome Informatics, Mammalian Phenotype annotations of single-gene genotypes

decreased size of the hippocampal fornix

Identifier: MP:0020545
Synonyms: decreased fornix hippocampus size; decreased hippocampus fornix size; reduced fornix hippocampus size; reduced hippocampal fornix size; reduced hippocampus fornix size; small fornix hippocampus
Parent terms: is a abnormal hippocampal fornix size

Genes whose perturbation gives this phenotype (1):
- Emx2 (empty spiracles homeobox 2): Emx2<tm1Pgr>/Emx2<tm1Pgr> PMID:9012509
